MRTFA (myocardin related transcription factor A)
Homo sapiens, TFLink, small-scale evidence

Targets (6):
- SCAI (suppressor of cancer cell invasion): inferred by curator [TRRUST]; PMID 19625774, 29087512
- MYL9 (myosin light chain 9): inferred by curator [TRRUST]; PMID 19724058, 29087512
- SRF (serum response factor): inferred by curator [TRRUST]; PMID 29087512, 14565952
- MMP9 (matrix metallopeptidase 9): inferred by curator [TRRUST]; PMID 19724058, 29087512
- COL1A1 (collagen type I alpha 1 chain): inferred by curator [TRRUST]; PMID 22049076, 29087512
- TAGLN (transgelin): inferred by curator [TRRUST]; PMID 14970199, 29087512
